Organism: Homo sapiens
Source: DisGeNET, all sources
Class: Finding

Score 0.1 to 0.3 (7):
CTBP1, LETM1, WHCR, NSD2, CPLX1, FGFRL1, WNT4

Disease: Malrotation of small bowel
UMLS: C1860244
